Gene set: GOBP_SPERMIDINE_METABOLIC_PROCESS
Species: Homo sapiens
Database: MSigDB 2026.2.Hs, GO biological process
Description: spermidine metabolic process
Exact source: GO:0008216

Members (5):
AMD1 SRM DHPS PAOX ODC1
